Organism: Saccharomyces cerevisiae S288C
Source: Saccharomyces Genome Database phenotype annotations

Genes whose perturbation gives this phenotype (16):
- ARR3 (Arr3p): null, classical genetics, potassium antimonyl tartrate (5mM), no growth in the presence of Sb(III); similar results with arr3-E353K, arr3-E353L, and arr3-E353Q PMID:37224717; null, classical genetics, potassium antimonyl tartrate (5mM), no growth in the presence of Sb(III); similar results with arr3-I152A PMID:37224717; null, classical genetics, potassium antimonyl tartrate (5mM), no growth in the presence of Sb(III); similar results with arr3-L156F PMID:37224717; 6 more
- CDC13 (telomere-binding protein CDC13): reduction of function, classical genetics, semipermissive temperature (25°C), mutant is more sensitive to trivalent antimony; experiments carried out in the absence of the ABC tr PMID:33925940
- CUZ1 (Cuz1p): null, classical genetics PMID:24297164
- MEC1 (protein kinase MEC1): null, classical genetics, null mutant of genes involved in the DNA damage response are more sensitive to trivalent antimony; e PMID:33925940
- RAD18 (E3 ubiquitin-protein ligase RAD18): null, classical genetics, DNA damage tolerance pathway null mutants are more sensitive to trivalent antimony; experiments carr PMID:33925940
- RAD5 (DNA helicase RAD5): null, classical genetics, DNA damage tolerance pathway null mutants are more sensitive to trivalent antimony; experiments carr PMID:33925940
- RAD51 (recombinase RAD51): null, classical genetics, null mutants of genes involved in homologous recombination are more sensitive to trivalent antimony; PMID:33925940
- RAD52 (recombinase RAD52): null, classical genetics, null mutants of genes involved in homologous recombination are more sensitive to trivalent antimony; PMID:33925940
- RAD59 (Rad59p): null, classical genetics, null mutants of genes involved in homologous recombination are more sensitive to trivalent antimony; PMID:33925940
- RAD9 (chromatin-binding protein RAD9): null, classical genetics, null mutant of genes involved in the DNA damage response are more sensitive to trivalent antimony; e PMID:33925940
- SGS1 (ATP-dependent DNA helicase SGS1): null, classical genetics, DNA damage tolerance pathway null mutants are more sensitive to trivalent antimony; experiments carr PMID:33925940
- SOD1 (superoxide dismutase SOD1): repressible, classical genetics, repression of SOD1, a gene involved in the antioxidant defense system, results in high sensitivity t PMID:33925940
- SOD2 (superoxide dismutase SOD2): repressible, classical genetics, repression of SOD2, a gene involved in the antioxidant defense system, results in moderate sensitivi PMID:33925940
- TEL1 (DNA-binding protein kinase TEL1): null, classical genetics, null mutant of genes involved in the DNA damage response are more sensitive to trivalent antimony; e PMID:33925940
- TMC1 (Tmc1p): null, classical genetics PMID:24297164
- YKU70 (ATP-dependent DNA helicase YKU70): null, classical genetics, non-homologous end joining (NHEJ) pathway null mutant, but not dnl4 is more sensitive to trivalent a PMID:33925940

Phenotype: resistance to chemicals: decreased (antimony(3+))
Parent terms: is a resistance to chemicals: decreased
